hsa-miR-4794
Homo sapiens, Harmonizome dataset TargetScan Predicted Conserved microRNA Targets

Link: http://www.targetscan.org/cgi-bin/targetscan/vert_70/targetscan.cgi?mirg=hsa-miR-4794
Set type: microRNA
Association: target gene-microRNA associations predicted using conserved miRNA seed sequences
Measurement: association by computational motif search

Genes (270):
DCX, DPYSL2, WIPF1, TMEM135, RGSL1, TCEAL8, DDX3X, DDX3Y, TCEAL7, TMEM108, CDC27, LRRC7, FOXA1, PDE1B, SPNS1, SEPTIN7, GAREM1, NONO, CD34, INTS7, CBX5, FAM76A, STX6, KDR, SRGAP2,
PDGFC, HDHD2, PRKG1, GRIA1, KLF7, HOXC6, VCL, BBS12, APLN, SLC16A10, ESRRG, CRACD, SCN1A, SYT1, FAT1, PANK3, PLEKHB1, GABPA, FAM222B, VAMP2, MAP2K1, TRIM14, PCDHA3, PCDHA9, PCDHA12,
PCDHA11, PCDHAC2, PCDHA13, PCDHAC1, KCTD2, PCDHA2, PCDHA10, PCDHA8, PCDHA5, PCDHA6, PCDHA7, PCDHA1, PCDHA4, CHD1, SDHC, RGS7BP, MTHFSD, EXT2, ADPRS, PAK2, ABTB3, PRICKLE2, NSD1, RSBN1L, SLU7,
ARHGAP21, LNPEP, SPATS2L, LPCAT3, MAPK6, GALNT1, PHLPP2, EIF5, INTS3, ZBTB4, ZFAND3, HNRNPA2B1, SOX3, CADM2, ARID4B, CEP44, BAIAP2L1, CERS2, PDS5A, DLG5, ERBB3, RANBP3, RNF2, DAAM2, IL11,
SUB1, ARHGEF4, TIMP3, PDE1A, PNO1, FRMD5, M6PR, CTXN2, CRTC2, ATP1B4, RAB43, RAP1A, ISY1-RAB43, SEZ6, KCNN3, HNRNPDL, STXBP5L, RPS6KL1, HMOX2, FAM193A, TBL1X, REPS2, SORT1, ABHD4, SLCO3A1,
PGF, RASSF8, SLC4A4, POLR1E, ZNF704, TRABD2B, TNRC18, CMTM3, LIPH, OGT, SF1, CCNF, FZD5, GDF11, NRP2, ZBTB3, UBFD1, KSR1, NXF1, SYT9, CLIP3, HNRNPA1, TMEM245, EPB41L1, KCNC4,
BCL9L, NUFIP2, TNFRSF19, PRDX6, FAT2, AGO1, ZNF692, EPHB3, STARD3, TNKS, WNT7B, PIP4K2B, RCE1, CACHD1, CDC42EP4, CLCN5, APPL2, COL22A1, NMT1, PLEKHH2, MBD6, HSPB6, LRATD1, MAP3K2, NDST1,
ZNF792, EDEM1, CAMK2G, LARP4, BRPF3, PHLDB1, IPO9, GGCX, PHOSPHO1, KIF1C, LZTS2, SMAD2, SIRPB2, ATF7, CNTNAP2, DGCR8, FRMPD4, ADCYAP1R1, PYCR2, FAT3, KANSL1L, SNX18, PGR, PEA15, ERC1,
JOSD1, PODN, FSTL4, C11orf86, RAB39B, FBRS, ARHGAP31, EPHA8, TPP1, TM9SF4, LMTK2, LTBP2, PEAK1, FOXN3, PSKH1, TMEM184B, ABHD15, SP7, RASL10B, SYT2, POU2F2, MAFF, RAB9B, NMNAT2, CNNM1,
RBFOX2, CFL2, DCLK1, REEP3, ZNF398, GABRB2, THRB, CCDC71L, CREBL2, UBIAD1, KLHL3, IRS1, ZNF629, ONECUT2, MCTP2, KLHL28, SRF, SETD7, CYB5B, NFIX, PLXNA4, MSRB3, CBFA2T3, LOX, RALGPS2,
RORA, HIPK2, FOXP1, AFF2, PLAG1, AAK1, RRP15, CCDC97, STX3, NFIA, BCL2L2, TMEM178B, PTGIS, PLEKHA6, NPTXR, CDK19, KMT2D, ZNF592, NXPH3, SLC7A6
